Disease: mitochondrial complex V (ATP synthase) deficiency nuclear type 5
Species: Caenorhabditis elegans
Database: Alliance of Genome Resources disease annotations
Description: A mitochondrial complex V (ATP synthase) deficiency that has material basis in homozygous mutation in the ATP5F1D gene on chromosome 19p13.3.
Identifier: DOID:0070463
Synonyms: ATP5F1D-RELATED CONDITION; MC5DN5; MITOCHONDRIAL COMPLEX V (ATP SYNTHASE) DEFICIENCY, ATP5F1D TYPE
Parent terms: is a autosomal recessive disease; is a mitochondrial complex V (ATP synthase) deficiency
Evidence codes: IEA electronic annotation

Associated genes (1):
- F58F12.1 (ATP synthase subunit delta, mitochondrial): implicated via orthology, IEA based on ATP5F1D (Hsa), ATPsynδ (Dme)
